Organism: Homo sapiens
Source: ChEA3 tissue library, adipose
Content: genes co-expressed with the factor in samples of this tissue

Co-expressed genes (300):
VRK2, PACSIN2, CCDC93, DENND5B, RP11-603B24.1, TPT1P9, RPL29P33, BRDT, ANKRD45, C12orf56, PRICKLE3, RPP38, SAMD14, CABLES2, CD200R1, GTF2H2C, TPK1, ZNF594, MBOAT1, MARCKSL1P2, NEMP2, RBM14, TCP11L2, LRRN1, AMZ2P1,
GFOD1, HPGDS, GSG1L, ZKSCAN2, SERTAD3, TMEM68, CTD-2026D20.3, MIER2, PLPP2, L3MBTL2, ZNF254, BCL10, IQCE, SHANK1, RNGTT, RBBP4P1, RP11-212P7.1, HERC4, UBE2HP1, KRT8P15, CTC-329H14.1, ABHD17AP4, RP11-608O8.2, AC012512.1, GLRX3P2,
ENPP7P9, RP11-288G3.3, RP11-490H24.5, TOX4P1, RP5-837J1.1, RP11-889L3.1, SHLD2P2, RP11-134E15.2, RSU1P1, UBE2Q2P16, TMC1, NXF3, DNAJB5P1, TSSK6, TCAP, SP6, MOV10L1, CALM2P2, ARMCX4, OTOGL, RPUSD4, STAMBPL1, TUBGCP4, WFDC11, MAP3K4,
AC004980.7, RP11-411B6.6, D2HGDH, APAF1, CTSV, RAC1P2, COQ5, RP11-468E2.2, CATSPERH, LSM10, RAG1, SPATA31C1, MPPE1, ESYT3, TRANK1, EPHA1, DMGDH, PRKAG2, RP11-69H7.2, BSN, ZNF653, SKIC2, PDZK1IP1, FAM86B3P, SOX11,
GGPS1, BCS1L, SPPL3, SNHG33, NOL3, CAMKK2, B9D2, COG5, MROH8, ZNF77, NLRP12, ARHGAP32, SUPT16HP1, DUSP28, ZNF14, ZNF689, SPDYE6, ACTR5, GRK4, FAM229B, GCNT2, MORC3, KCNA2, DGCR5, CGAS,
TMEM216, CST7, MUTYH, HEMGN, ZNF324, KCTD6, TBCK, C2orf42, FNBP1, ZNF202, HES4, ZNF551, AC006509.7, TTC13, PDGFRL, TBC1D10B, FKBP9P1, BTN3A2, FZD3, WDR7, KATNAL1, LSM5, CLK3, GAN, HSF1,
MEA1, NDEL1, CTD-3092A11.1, H2BC18, HSD3BP5, SETBP1, MVB12A, DDI2, DNAJB12, PLA2G4E, GTF2A1, MANSC1, LDLRAD4, FTH1P2, SLC35D4, ANKRD42, TMEM130, ATP5MC3, RWDD2A, KIAA0232, NDC80, CHD7, GLUD2, RALGPS1, SNHG32,
PAQR5, FXYD1, RSPRY1, MED23, NPIPA7, IP6K1, ARHGAP11B, TMC2, ABHD11, POLB, RP11-701H24.9, UBAP2, ZNF845, TSC1, N4BP1, DNM1P46, SYT2, RP11-111M22.2, ZNF391, SIRPB2, ISYNA1, FAM220A, L3MBTL3, VPS37C, GMFB,
RACK1, WAPL, LAT, SNAPC2, PALM2AKAP2, REREP1Y, ZNF813, RP11-212D3.2, MOB3A, RBMY2AP, RP11-502F1.2, HOXA3, RP11-457D20.1, GUSBP1, RBMY2CP, RBMY2DP, ZNF28, AC093787.1, DDX39B, SCAND3, ITGA2B, DNAAF10, SAPCD2P1, BLOC1S5, RP11-77B22.1,
RP11-450H5.4, RP11-666A1.7, KRTAP21-3, RP1-223D17.1, ABHD17AP7, RP11-118M12.1, RP11-539E17.3, RP11-365P13.6, VWA8P1, AC007136.1, CTD-2526A2.5, RP11-289I10.3, RP11-309H21.4, RP13-146A14.1, AC137527.2, RPS28P8, RP11-450H5.3, DEFB114, RP11-23B7.4, RP11-76H14.5, RP11-1J4.1, RP5-901A4.5, RP5-1193P9.4, OOSP1P1, RP11-484M3.5,
CST2P1, AC053503.2, RP11-161P17.2, RP4-608O15.4, AC009969.1, IGHD2-8, CTD-2579N5.4, TRIM60P9Y, FAM197Y1P, OR1M4P, RP11-82O2.2, RP11-321E2.11, NENFP3, RP13-577H12.3, AC023274.4, IGKV2D-38, RAB9AP1, RAB9AP3, RP11-677O4.5, TRAPPC2P4, MTCO1P44, CRYGGP, RP11-75A5.1, TRAPPC2P9, PYY3,
RP11-1396O13.15, SNX3P1Y, GU182339.6, AARS1P1, ABC8-43014700C16.1, AC005042.1, AC006335.10, AC006499.9, AC007322.3, AC007322.5, AC007742.3, AC008622.1, AC009121.1, LINC03052, AC010086.5, AC010141.8, AC010154.2, AC010518.3, AC011380.1, AC012363.1, AC016734.1, AC017019.1, AC018902.1, AC022210.1, AC026449.1

Transcription factor: HOXB4 (homeobox B4)
